Organism: Homo sapiens
Source: Harmonizome dataset GO Biological Process Annotations 2023
Set type: biological process
Association: gene-biological process associations from curated gene annotations
Measurement: association by literature curation

Genes (25):
ENPP1 CLU P2RX4 DUOX1 RYR1 P2RX7 STAT1 ATF1 CREB1 DGKQ ADORA2A P2RY1 TRPC3 NDUFS4 TLR7 ABCC9 P2RY6 VGF RYR2 KCNJ11 DUOX2 CITED1 NT5E ADORA1 ADA

Gene set: response to purine-containing compound
Any process that results in a change in state or activity of a cell or an organism (in terms of movement, secretion, enzyme production, gene expression, etc.) as a result of a purine-containing compound stimulus. (Gene Ontology, GO_0014074)
Link: http://amigo.geneontology.org/amigo/term/GO_0014074
